Organism: Homo sapiens
Source: Enrichr library Azimuth 2023
Set type: marker genes of a cell type
Resource: https://azimuth.hubmapconsortium.org/

Genes (9):
- CLPS (colipase)
- REG3A (regenerating family member 3 alpha)
- CELA3A (chymotrypsin like elastase 3A)
- PRSS2 (serine protease 2)
- CTRB2 (chymotrypsinogen B2)
- CPA1 (carboxypeptidase A1)
- CTRB1 (chymotrypsinogen B1)
- REG1B (regenerating family member 1 beta)
- PRSS1 (serine protease 1)

Gene list: Pancreas-L1-acinar
